Relations of Homo sapiens IGHM in curated interaction databases, through Pathway Commons

IGHM interacts with ABCB6 (BioGRID) [PMID 33961781]; ABHD12 (BioGRID) [PMID 33961781]; ABHD16A (BioGRID) [PMID 33961781]; ABHD6 (BioGRID) [PMID 33961781]; ACAD10 (BioGRID) [PMID 33961781]; ACP3 (IntAct/HPRD) [PMID 15174051]; ACSL4 (BioGRID) [PMID 33961781]; ADCK1 (BioGRID) [PMID 33961781]; AGPAT1 (BioGRID) [PMID 33961781]; AGPAT4 (BioGRID) [PMID 33961781]; ALG11 (BioGRID) [PMID 33961781]; APOA1 (IntAct/HPRD) [PMID 15174051]; APOL1 (IntAct/HPRD) [PMID 15174051]; APP (BioGRID) [PMID 21832049]; ARFGEF1 (BioGRID) [PMID 33961781]; ARID3A (IntAct) [PMID 19214191]; ATM (BioGRID) [PMID 33961781]; ATP11C (BioGRID) [PMID 33961781]; ATP7A (BioGRID) [PMID 33961781]; BAZ1B (IntAct/HPRD) [PMID 15174051]; BCKDK (BioGRID) [PMID 33961781]; BTK (IntAct) [PMID 19214191]; BTRC (BioGRID) [PMID 19615732]; C1QBP (IntAct) [PMID 28565870]; C3 (IntAct/HPRD) [PMID 15174051].
IGHM interacts with CCR1 (BioGRID) [PMID 33961781]; CD19 (IntAct) [PMID 19155498, 19214191, 24963139]; CD22 (HPRD) [PMID 8475064]; CD79A (HPRD) [PMID 9561918, 19155498]; CEP72 (BioGRID/HPRD) [PMID 16189514]; CERS3 (BioGRID) [PMID 33961781]; CIR1 (BioGRID) [PMID 33961781]; COQ5 (BioGRID) [PMID 33961781]; COQ6 (BioGRID) [PMID 33961781]; CPT1A (BioGRID) [PMID 33961781]; CSPG4 (BioGRID) [PMID 33961781]; CTR9 (IntAct/HPRD) [PMID 15174051]; CYP2S1 (BioGRID) [PMID 33961781]; DDX31 (IntAct/BioGRID) [PMID 28514442, 33961781]; DEGS1 (BioGRID) [PMID 33961781]; DOP1B (BioGRID) [PMID 33961781]; DSTYK (BioGRID) [PMID 33961781]; EBF2 (BioGRID) [PMID 33961781]; EDEM2 (BioGRID) [PMID 33961781]; EGFL8 (BioGRID) [PMID 33961781]; ELOA2 (BioGRID) [PMID 33961781]; ESR2 (BioGRID) [PMID 29509190]; ESYT2 (BioGRID) [PMID 33961781]; EWSR1 (BioGRID) [PMID 24999758]; FANCA (BioGRID) [PMID 33961781].
IGHM interacts with FASTKD5 (BioGRID) [PMID 33961781]; FBXO2 (BioGRID) [PMID 33961781]; FITM2 (BioGRID) [PMID 33961781]; FN1 (IntAct/HPRD) [PMID 15174051]; FNDC5 (BioGRID) [PMID 33961781]; FOXO1 (BioGRID) [PMID 36964488]; GABARAPL1 (IntAct) [PMID 20562859]; GADD45A (IntAct/BioGRID) [PMID 21900206]; GCN1 (BioGRID) [PMID 33961781]; GHDC (BioGRID) [PMID 33961781]; GJB5 (BioGRID) [PMID 33961781]; GNG8 (BioGRID) [PMID 33961781]; GOLGA8A (BioGRID) [PMID 33961781]; GOLM2 (BioGRID) [PMID 33961781]; GOT1 (BioGRID) [PMID 33961781]; GSK3B (IntAct/BioGRID) [PMID 21900206]; HBB (IntAct) [PMID 15174051]; HCN1 (BioGRID) [PMID 33961781]; HEATR6 (BioGRID) [PMID 33961781]; HPR (HPRD) [PMID 10085035]; HSD17B7 (BioGRID) [PMID 33961781]; HSDL1 (BioGRID) [PMID 33961781]; HSPA5 (BioGRID/HPRD) [PMID 3122216, 33961781]; HUS1 (BioGRID) [PMID 33961781]; IGHG1 (HPRD) [PMID 15174051].
IGHM interacts with IGKC (IntAct/HPRD) [PMID 15174051]; IGKV2D-40 (IntAct) [PMID 15174051]; IGLL1 (HPRD) [PMID 2117639]; IGLV1-47 (IntAct) [PMID 15174051]; JCHAIN (HPRD) [PMID 1472500]; KLK10 (BioGRID) [PMID 33961781]; KRT1 (IntAct/HPRD) [PMID 15174051]; KRT9 (IntAct/HPRD) [PMID 15174051]; KRTCAP2 (BioGRID) [PMID 33961781]; LPCAT4 (BioGRID) [PMID 33961781]; LTN1 (BioGRID) [PMID 33961781]; MAP3K20 (IntAct/BioGRID) [PMID 21900206]; MAP3K21 (BioGRID) [PMID 33961781]; MAPKAPK3 (IntAct/BioGRID) [PMID 21900206]; MATN2 (BioGRID) [PMID 33961781]; MBNL1 (BioGRID) [PMID 33961781]; MICU3 (BioGRID) [PMID 33961781]; MS4A1 (IntAct) [PMID 24963139]; MTOR (BioGRID) [PMID 33961781]; NDC1 (BioGRID) [PMID 33961781]; OR2A4 (BioGRID) [PMID 33961781]; OR5H6 (IntAct/HPRD) [PMID 15174051]; P2RX6 (BioGRID) [PMID 33961781]; PAPPA (IntAct/HPRD) [PMID 15174051]; PATL1 (IntAct/BioGRID) [PMID 28514442, 33961781].
IGHM interacts with PDK1 (BioGRID) [PMID 33961781]; PHF11 (BioGRID) [PMID 33961781]; PPP2R2B (BioGRID) [PMID 33961781]; PRAME (BioGRID) [PMID 33961781]; PTK2 (HPRD) [PMID 11389892]; RHBDD1 (BioGRID) [PMID 33961781]; RNF213 (BioGRID) [PMID 33961781]; RUNX1 (IntAct/HPRD) [PMID 15174051]; SAV1 (BioGRID) [PMID 33961781]; SCCPDH (BioGRID) [PMID 33961781]; SCGB1D1 (BioGRID) [PMID 33961781]; SEL1L (BioGRID) [PMID 18314878, 19204006]; SFXN4 (BioGRID) [PMID 33961781]; SH3GL2 (IntAct/BioGRID) [PMID 21900206]; SLC25A17 (BioGRID) [PMID 33961781]; SLC27A2 (BioGRID) [PMID 33961781]; SLC27A6 (BioGRID) [PMID 33961781]; SLX4 (IntAct) [PMID 19596235]; SMN1 (IntAct/BioGRID) [PMID 21900206]; SMN2 (IntAct/BioGRID) [PMID 21900206]; SNX27 (IntAct/BioGRID) [PMID 28514442, 33961781]; SOX2 (BioGRID) [PMID 34732716]; SPDYE7P (BioGRID) [PMID 33961781]; SREBF2 (BioGRID) [PMID 33961781]; STARD3 (BioGRID) [PMID 33961781].
IGHM interacts with STK17B (BioGRID) [PMID 33961781]; STK3 (BioGRID) [PMID 33961781]; STK4 (BioGRID) [PMID 33961781]; STX17 (BioGRID) [PMID 33961781]; SYMPK (BioGRID) [PMID 33961781]; SYVN1 (BioGRID) [PMID 18314878]; TAMM41 (BioGRID) [PMID 33961781]; TAP1 (BioGRID) [PMID 33961781]; TBRG4 (BioGRID) [PMID 33961781]; THAP12 (BioGRID) [PMID 33961781]; TIAM1 (IntAct/HPRD) [PMID 15174051]; TIMM10 (BioGRID) [PMID 33961781]; TK1 (IntAct/BioGRID) [PMID 21900206]; TMEM176B (BioGRID) [PMID 33961781]; TMEM68 (BioGRID) [PMID 33961781]; TSPAN16 (BioGRID) [PMID 33961781]; TUBA1A (BioGRID) [PMID 33961781]; TUBA1C (BioGRID) [PMID 33961781]; TUBA4A (BioGRID) [PMID 33961781]; TUBB3 (BioGRID) [PMID 33961781]; UBE2U (BioGRID) [PMID 33961781]; UBE3C (BioGRID) [PMID 33961781]; UBQLN4 (IntAct/BioGRID/HPRD) [PMID 16713569]; UFD1 (IntAct/BioGRID) [PMID 21900206]; USP24 (BioGRID) [PMID 33961781].
IGHM interacts with VPREB1 (HPRD) [PMID 2117639]; VPREB3 (HPRD) [PMID 7961773]; VPS13B (BioGRID) [PMID 33961781]; WDR76 (BioGRID) [PMID 33961781]; YWHAQ (IntAct/BioGRID) [PMID 28514442, 33961781]; ZNF574 (BioGRID) [PMID 33961781].
IGHM is in a complex with APOA1 (CORUM) [PMID 26586272]; APOL1 (CORUM) [PMID 26586272]; FN1 (CORUM) [PMID 26586272]; HPR (CORUM) [PMID 26586272]; IGKC (IntAct) [PMID 12461567, 14681455, 20176268]; IGLC1 (IntAct) [PMID 12461567, 14681455, 20176268]; IGLC2 (IntAct) [PMID 14681455, 20176268]; IGLC3 (IntAct) [PMID 14681455, 20176268]; IGLC6 (IntAct) [PMID 14681455, 20176268]; IGLC7 (IntAct) [PMID 14681455, 20176268]; IGLL1 (CORUM) [PMID 11564802]; VPREB1 (CORUM) [PMID 11564802].